Phenotype: increased cellular S-methyl-L-ergothioneine level during vegetative growth
Species: Schizosaccharomyces pombe
Database: PomBase single-locus phenotype annotations
Description: A cell phenotype observed in the vegetative growth phase of the life cycle in which the amount of S-methyl-L-ergothioneine measured in a cell is higher than normal.
Identifier: FYPO:0006949
Parent terms: is a increased level of substance in cell during vegetative growth

Genes whose perturbation gives this phenotype (1):
- cwh43 (glycosylceramide biosynthesis protein): cwh43-G753R (amino_acid_mutation, Not assayed or wild type, Other) PMID:30072439
